hyaluronan biosynthetic process (GO:0030213)
Danio rerio, FishEnrichr library GO Biological Process GeneRIF

Set type: genes linked to the term through PubMed papers that mention both

Genes (17):
- hmmr (hyaluronan mediated motility receptor)
- tbx2b (T-box transcription factor 2b)
- igf2bp1 (insulin like growth factor 2 mRNA binding protein 1)
- fgf3 (fibroblast growth factor 3)
- sema3d (sema domain, immunoglobulin domain (Ig), short basic domain, secreted, (semaphorin) 3D)
- vegfaa (vascular endothelial growth factor Aa)
- gja1b (gap junction protein alpha 1b)
- nppb (natriuretic peptide B)
- nppa (natriuretic peptide A)
- shha (sonic hedgehog signaling molecule a)
- 192346
- cemip2 (cell migration inducing hyaluronidase 2)
- crip2 (cysteine rich protein 2)
- hapln1a (hyaluronan and proteoglycan link protein 1a)
- fgf8a (fibroblast growth factor 8a)
- med10 (mediator complex subunit 10)
- has2 (hyaluronan synthase 2)
